Disease: osteogenesis imperfecta type 3
Species: Homo sapiens
Database: Rat Genome Database disease ontology annotations
Description: An osteogenesis imperfecta that is characterized by progressive limb and spinal deformity and normal sclerae and has material basis in mutations in the COL1A1 gene on chromosome 17q21.33 or the COL1A2 gene on chromosome 7q21.3.
Identifier: DOID:0110339
Synonyms: OI3; OI, type III; osteogenesis imperfecta type III
Parent terms: is a autosomal dominant disease; is a osteogenesis imperfecta
Evidence codes: EXP inferred from experiment; IAGP association of genotype and phenotype; ISS sequence or structural similarity

Genes annotated directly (10):
- COL5A2 (collagen type V alpha 2 chain): IAGP from ClinVar PMID:25741868
- COL11A1 (collagen type XI alpha 1 chain): IAGP from ClinVar PMID:25741868
- SERPINF1 (serpin family F member 1): IAGP from ClinVar PMID:25741868
- FKBP10 (FKBP prolyl isomerase 10): IAGP from ClinVar PMID:25741868
- BMP1 (bone morphogenetic protein 1): IAGP from ClinVar PMID:25741868
- SMPD3 (sphingomyelin phosphodiesterase 3): ISS from MouseDO
- COL1A1 (collagen type I alpha 1 chain): EXP from CTD; IAGP from ClinVar; IAGP from OMIM; 26 more
- COL1A2 (collagen type I alpha 2 chain): EXP from CTD; IAGP from ClinVar; IAGP from OMIM; 15 more
- WNT1 (Wnt family member 1): IAGP from ClinVar PMID:25741868
- P3H1 (prolyl 3-hydroxylase 1): IAGP from ClinVar PMID:22615817; IAGP from ClinVar PMID:25741868
